Organism: Homo sapiens
Source: CellMarker 2.0
Tissue: Undefined
Condition: normal

Marker genes (6):
- LMX1B (LIM homeobox transcription factor 1 beta): company (PMID )
- Tyrosine hydroxylase: company (PMID )
- Dopamine transporter: company (PMID )
- KCNJ6 (potassium inwardly rectifying channel subfamily J member 6): reported as GIRK2; company (PMID )
- NR4A2 (nuclear receptor subfamily 4 group A member 2): reported as NURR1; company (PMID )
- FOXA2 (forkhead box A2): company (PMID )

Cell type: Dopaminergic neuron, Undefined
Cell Ontology: CL:0000700
